Gene list: PE(18:1(11Z)/P-18:1(11Z))
Species: Homo sapiens
Database: Harmonizome dataset HMDB Metabolites of Enzymes
Link: http://www.hmdb.ca/metabolites/HMDB09050
Set type: metabolite
Association: protein-metabolite associations by manual literature curation
Measurement: association by literature curation

Genes (42):
PEMT, PLA2G1B, PLA2G2E, PLA2G6, PLD4, PLSCR4, PLA2G4B, SELENOI, ATP9A, ATP11A, PLSCR3, PLA2G5, ATP8B1, PLD3, PLD2, ATP8B4, PLSCR1, ABHD4, ATP10A, PLA2G12B, ATP8B2, ATP10B, PEBP4, NAPEPLD, PLA2G2D,
CEPT1, PLSCR5, ATP8B3, ATP8A1, ATP10D, PLA2G2F, PLA2G3, PEBP1, PLSCR2, ATP8A2, PISD, ATP11B, ATP11C, PLA2G4A, PLTP, PLD1, PLA2G10
